VANGL1 (Homo sapiens): relations recorded in MSigDB transcription factor motif sets

VANGL1 has its expression controlled by CDC5L; CDX2; LEF1; MAZ; MEF2A; PAX4; STAT5A.